Organism: Homo sapiens
Source: Enrichr library Virus-Host PPI P-HIPSTer 2020
Set type: human proteins that interact, or are predicted to interact, with a virus or viral protein
Resource: http://phipster.org/

Genes (33):
- STAT2 (signal transducer and activator of transcription 2)
- ACTA1 (actin alpha 1, skeletal muscle)
- SFN (stratifin)
- PKN2 (protein kinase N2)
- ATM (ATM serine/threonine kinase)
- ZSCAN10 (zinc finger and SCAN domain containing 10)
- YWHAH (tyrosine 3-monooxygenase/tryptophan 5-monooxygenase activation protein eta)
- SAMD1 (sterile alpha motif domain containing 1)
- YWHAG (tyrosine 3-monooxygenase/tryptophan 5-monooxygenase activation protein gamma)
- ACTB (actin beta)
- YWHAE (tyrosine 3-monooxygenase/tryptophan 5-monooxygenase activation protein epsilon)
- HSPA4 (heat shock protein family A (Hsp70) member 4)
- NPM1 (nucleophosmin 1)
- YWHAQ (tyrosine 3-monooxygenase/tryptophan 5-monooxygenase activation protein theta)
- STX3 (syntaxin 3)
- FN1 (fibronectin 1)
- HSPA5 (heat shock protein family A (Hsp70) member 5)
- RAD23B (RAD23 nucleotide excision repair protein B)
- BAIAP2 (BAR/IMD domain containing adaptor protein 2)
- APP (amyloid beta precursor protein)
- CTNNB1 (catenin beta 1)
- VARS1 (valyl-tRNA synthetase 1)
- BAG3 (BAG cochaperone 3)
- H2BC21 (H2B clustered histone 21)
- TLN1 (talin 1)
- STX4 (syntaxin 4)
- EP300 (EP300 lysine acetyltransferase)
- YWHAZ (tyrosine 3-monooxygenase/tryptophan 5-monooxygenase activation protein zeta)
- UBC (ubiquitin C)
- HSPA8 (heat shock protein family A (Hsp70) member 8)
- TAP2 (transporter 2, ATP binding cassette subfamily B member)
- YWHAB (tyrosine 3-monooxygenase/tryptophan 5-monooxygenase activation protein beta)
- STAT3 (signal transducer and activator of transcription 3)

Gene list: Dengue virus 4 membrane glycoprotein precursor M (gene: flavivirus polyprotein)
